Organism: Candida tropicalis MYA-3404
Source: Gene Ontology annotations
Aspect: molecular function
Evidence codes: IEA electronic annotation

Genes annotated directly (1):
- COQ3 (hexaprenyldihydroxybenzoate methyltransferase): enables, IEA

GO term: 2-methoxy-6-polyprenyl-1,4-benzoquinol methyltransferase activity
Catalysis of the reaction: a 2-methoxy-6-all-trans-polyprenyl-1,4-benzoquinol + S-adenosyl-L-methionine = a 6-methoxy-3-methyl-2-all-trans-polyprenyl-1,4-benzoquinol + S-adenosyl-L-homocysteine + H+.
Identifier: GO:0008425
Synonyms: 2-polyprenyl-6-methoxy-1,4-benzoquinone methylase activity; 2-polyprenyl-6-methoxy-1,4-benzoquinone methyltransferase activity; coenzyme Q biosynthesis methyltransferase activity; coenzyme Q biosynthetic process methyltransferase activity
Parent terms: is a C-methyltransferase activity
